# Red blood cell (erythrocyte), Embryonic stem cell

Organism: Homo sapiens
Source: CellMarker 2.0
Tissue: Embryonic stem cell
Condition: normal

Marker genes (2):
- RUNX1 (RUNX family transcription factor 1): experiment (PMID 32231307)
- gata1a: experiment (PMID 32231307)

Cell Ontology: CL:0000232
Papers: Single-cell chromatin accessibility maps reveal regulatory programs driving early mouse organogenesis. Nature cell biology 2020 (PMID 32231307)
